Organism: Homo sapiens
Source: Probes & Drugs

Targets (12):
- HDAC8 (histone deacetylase 8): biochemical pActivity 5.3
- HDAC6 (histone deacetylase 6): inhibitor; biochemical pActivity 6.36
- HDAC5 (histone deacetylase 5): biochemical pActivity 5.3
- HDAC4 (histone deacetylase 4): inhibitor; biochemical pActivity 6.0
- HDAC9 (histone deacetylase 9): biochemical pActivity 5.3
- HDAC7 (histone deacetylase 7): biochemical pActivity 5.3
- HDAC1 (histone deacetylase 1): biochemical pActivity 5.3
- HDAC2 (histone deacetylase 2): inhibitor; biochemical pActivity 9.92
- HDAC10 (histone deacetylase 10): biochemical pActivity 5.3
- NCOR2 (nuclear receptor corepressor 2): biochemical pActivity 5.3
- HDAC3 (histone deacetylase 3): biochemical pActivity 5.3
- HDAC11 (histone deacetylase 11): biochemical pActivity 5.3

Compound: santacruzamate A
